Organism: Homo sapiens
Source: Harmonizome dataset GO Biological Process Annotations 2015
Set type: biological process

Genes (7):
MYH11, CXADR, NEXN, VEGFA, MYH6, TTN, TCAP

Gene set: cardiac muscle fiber development
The process whose specific outcome is the progression of cardiac muscle fiber over time, from its formation to the mature structure. (Gene Ontology, GO_0048739)
Link: http://amigo.geneontology.org/amigo/term/GO:0048739
